# immunodeficiency 45

Organism: Homo sapiens
Source: Alliance of Genome Resources disease annotations
Evidence codes: IAGP association of genotype and phenotype

A primary immunodeficiency disease characterized by impaired control the replication of certain viruses and failure to develop an antiviral state in response to alpha-interferon or beta-interferon that has material basis in homozygous or compound heterozygous mutation in the IFNAR2 gene on chromosome 21q22.11.

Associated genes (1):
- IFNAR2 (interferon alpha and beta receptor subunit 2): implicated, IAGP

Identifier: DOID:0111994
Synonyms: IMD45
Parent terms: is a autosomal recessive disease; is a primary immunodeficiency disease
